Organism: Rattus norvegicus
Source: Gene Ontology annotations
Aspect: biological process
Evidence codes: IEA electronic annotation; ISO sequence orthology; ISS sequence or structural similarity

Genes annotated directly (3):
- Tst (thiosulfate sulfurtransferase): involved in, ISS; ISO
- Pnpt1 (polyribonucleotide nucleotidyltransferase 1): involved in, IEA; ISO
- Mrpl18 (mitochondrial ribosomal protein L18): involved in, IEA; ISO

GO term: rRNA import into mitochondrion
The process in which a rRNA, ribosomal ribonucleic acid, transported from the cytosol into the mitochondrial matrix.
Identifier: GO:0035928
Parent terms: is a RNA import into mitochondrion; is a rRNA transport
